negative regulation of DNA binding (GO:0043392)
Danio rerio, FishEnrichr library GO Biological Process GeneRIF

Set type: genes linked to the term through PubMed papers that mention both

Genes (12):
- wwtr1 (WW domain containing transcription regulator 1)
- irf3 (interferon regulatory factor 3)
- yap1 (Yes1 associated transcriptional regulator)
- irf6 (interferon regulatory factor 6)
- irf10 (interferon regulatory factor 10)
- mtf1 (metal-regulatory transcription factor 1)
- 192346
- sox2 (SRY-box transcription factor 2)
- ifnphi1 (interferon phi 1)
- tp53 (tumor protein p53)
- grhl3 (grainyhead like transcription factor 3)
- hes6 (hes family bHLH transcription factor 6)
